GO term: germline cell cycle switching, mitotic to meiotic cell cycle
Species: Bos taurus
Database: Gene Ontology annotations
Description: The process in which a germline cell switches cell cycle mode from mitotic to meiotic division.
Identifier: GO:0051729
Synonyms: germline conversion to meiotic cell cycle; germline entry into meiotic cell cycle; germline initiation of meiotic cell cycle
Parent terms: is a cell cycle switching, mitotic to meiotic cell cycle
Aspect: biological process
Evidence codes: IEA electronic annotation

Genes annotated directly (1):
- MEIOC (meiosis specific with coiled-coil domain): involved in, IEA
